GO term: regulation of lipid metabolic process
Species: Candida tropicalis MYA-3404
Database: Gene Ontology annotations
Description: Any process that modulates the frequency, rate or extent of the chemical reactions and pathways involving lipids.
Identifier: GO:0019216
Synonyms: regulation of lipid metabolism
Parent terms: is a regulation of primary metabolic process
Regulates: regulates lipid metabolic process
Child terms with annotated genes: regulation of steroid metabolic process (2); regulation of isoprenoid metabolic process (1); negative regulation of lipid metabolic process (1); positive regulation of lipid metabolic process (1); regulation of lipid biosynthetic process (3); regulation of phospholipid metabolic process (1)
Aspect: biological process
Evidence codes: IEA electronic annotation

Genes annotated directly (3):
- BCR1 (transcription factor BCR1): acts upstream of or within, IEA
- FCR3 (Fcr3p): acts upstream of or within, IEA
- MED16 (Med16p): acts upstream of or within, IEA

Further genes annotated to more specific terms (5):
CAS5 DAP1 NCE102 NRG1 SUR7
